Organism: Homo sapiens
Source: Harmonizome dataset GO Biological Process Annotations
Set type: biological process
Association: gene-biological process associations from curated gene annotations
Measurement: association by literature curation

Genes (31):
ZNF366, CLOCK, CRIPAK, HDAC1, HEYL, ISL1, BMAL1, CNOT1, PHB2, NR0B1, SMARCA4, CRY2, KANK2, PHB1, CALR, STRN3, SFRP1, CYP7B1, DAB2, ESR2, PER1, CRY1, CNOT9, FOXP1, TCF21,
NODAL, SIRT1, FOXH1, PIAS2, IGF1, CNOT2

Gene list: negative regulation of intracellular steroid hormone receptor signaling pathway
Any process that stops, prevents, or reduces the frequency, rate or extent of the activity of any intracellular steroid hormone receptor signaling pathway. (Gene Ontology, GO_0033144)
Link: http://amigo.geneontology.org/amigo/term/GO:0033144
